Organism: Rattus norvegicus
Source: Gene Ontology annotations
Aspect: cellular component
Evidence codes: IBA biological aspect of ancestor; IDA direct assay; IEA electronic annotation; ISO sequence orthology; ISS sequence or structural similarity

Genes annotated directly (8):
- Clu (clusterin): located in, IDA PMID:12799419
- Eps15 (epidermal growth factor receptor pathway substrate 15): located in, IEA; ISO
- Prkn (parkin RBR E3 ubiquitin protein ligase): located in, ISS; IEA; ISO
- Psen1 (presenilin 1): located in, ISS; IEA; ISO
- Rnf32 (ring finger protein 32): located in, IEA; ISO
- Sqstm1 (sequestosome 1): is active in, IBA | located in, IEA; ISO
- Ubd (ubiquitin like modifier D): located in, ISS; ISO
- Ubqln1 (ubiquilin 1): located in, ISS; ISO

Genes annotated directly: located in, ISO (7):
- Hdac6 (histone deacetylase 6)
- Hspa1a (heat shock protein family A (Hsp70) member 1A)
- Hspa1b (heat shock protein family A (Hsp70) member 1B)
- Psap (prosaposin)
- Trim37 (tripartite motif-containing 37)
- Trim50 (tripartite motif-containing 50)
- Ucma (upper zone of growth plate and cartilage matrix associated)

GO term: aggresome
An inclusion body formed by dynein-dependent retrograde transport of an aggregated protein on microtubules.
Identifier: GO:0016235
Parent terms: is a inclusion body
